Phenotype: Hyperkeratosis over edematous areas
Species: Homo sapiens
Database: Human Phenotype Ontology gene annotations
Identifier: HP:0007448
Parent terms: is a Hyperkeratosis; is a Edema

Genes with this phenotype in their diseases (1):
- FLT4 (fms related receptor tyrosine kinase 4): lymphatic malformation 1 (OMIM:153100)
